Organism: Homo sapiens
Source: GenCC gene-disease validity submissions

Genes (1):
- CIBAR1 (CBY1 interacting BAR domain containing 1): limited (autosomal recessive, Ambry Genetics); moderate (autosomal recessive, PanelApp Australia) PMID:30395363

Disease: polydactyly, postaxial, type A9
Identifier: MONDO:0032603
